Relations of Homo sapiens ZNF385A in MSigDB transcription factor motif sets, through Pathway Commons

ZNF385A has its expression controlled by CRX; FOXN1; GTF3A; IRF1; ITGAL; LEF1; MAZ; MTF1; MYOD1; PAX4; PCBP1; PITX2; PPARA; REPIN1; RREB1; RXRB; STAT1; STAT2; STAT5A; STAT6; TCF12; TFAP2C; TFAP4; TFCP2; UBP1.
ZNF385A has its expression controlled by VDR; ZIC2.